MP_ABNORMAL_INTERLEUKIN_23_SECRETION
Mus musculus, MSigDB 2026.2.Mm, Mammalian Phenotype Ontology

anomaly in the production or release of a heterodimeric cytokine that plays a role in innate and adaptive immune responses; it is produced by dendritic cells, macrophages and a variety of other immune cells

Exact source: MP:0008689

Members (7):
Card9, Muc5b, Fastk, Fcer1g, Ackr4, Aire, Clec4n
